Disease: Partial Fetal Alcohol Syndrome
Species: Homo sapiens
Database: DisGeNET, curated associations
UMLS: C3661483
Class: Disease or Syndrome

Associated genes (5):
- ANK3 (ankyrin 3): score 0.30; CTD; 1 papers
- CAT (catalase): score 0.30; CTD; 1 papers
- NOS1 (nitric oxide synthase 1): score 0.30; CTD; 1 papers
- RPS6KA1 (ribosomal protein S6 kinase A1): score 0.30; CTD; 1 papers
- BPIFA1 (BPI fold containing family A member 1): score 0.30; CTD; 1 papers
